# cadherin binding involved in cell-cell adhesion

Organism: Homo sapiens
Source: miEAA, miRPathDB GO Molecular function mature

microRNAs (2):
- hsa-miR-6791-3p
- hsa-miR-6829-3p
